Transcription factor: RAX (retina and anterior neural fold homeobox)
Species: Homo sapiens
Database: ChEA3 tissue library, lung
Content: genes co-expressed with the factor in samples of this tissue

Co-expressed genes (300):
ASIC2, NPPB, KRT33B, CRB2, MFRP, CEACAMP7, CEACAMP8, KCTD8, CEACAMP6, OXTR, DIO2, GFRA1, KRT32, PLCB4, GSX2, HHIPL1, CEACAMP11, TFAMP2, PLPP4, VGLL2, MATN2, WNT2B, AC003958.1, KRT41P, TMEM151A,
KBTBD11, LRRN1, AC008173.1, KLF14, RPEP6, CEACAMP4, TRPC4, NKAIN3, PGM5, LHX2, ARSI, TMEM178B, RP11-170N16.2, AC018712.2, SNX2P2, AKAP3, SPMAP2L, OR10AE3P, CALR3, RP11-564P9.1, H2AC11, RP11-49P4.7, RP11-96L14.8, OFD1P8Y, H3C8,
ADIPOR1P1, H2BC13, ZNRF2P3, CEACAMP10, VSIG8, NGF, GXYLT1P5, H2BC15, H2BC7, DIAPH3, AC005307.3, HAPLN2, OR5P1P, CDK18, AC145212.1, UNCX, HSPD1P15, ST7L, AJAP1, AF131216.1, KRTAP4-3, BMPER, RP11-474G23.1, CTD-2139B15.1, KCNK15,
RP11-572P18.2, PITX3, RP11-109L13.5, OR8B9P, SORCS3, PHOSPHO2, RBM15, RP11-119H12.4, ABCC11, H2AC3P, CT62, KIF4B, LEKR1, VAX2, DDX12P, CCDC142, TUBB8P5, AC133141.1, H4C16, RP11-386B1.1, TFR2, AC006486.9, RAF1P1, RP11-467J12.3, NEURL2,
CTB-60B18.22, H4C5, VSX2, RMND1, RP11-74D3.2, EXOSC3, RP4-700A9.1, H4C3, RPUSD4, RRP7BP, SERPINA13P, RP11-511B23.4, TBC1D3P4, RP11-166J5.1, WDR70, GBX2, CH17-124M20.1, TIGAR, AC062016.1, OR6Y1, NDUFB2P1, H2AC10P, ATXN7L2, H3C10, HDAC1P1,
RBMY1A3P, TAAR4P, OR5D3, SSX9P, RP5-1033K19.2, ARHGEF39, ADAMTSL5, KRTAP10-11, IMMP1LP1, RPS6KB2, AC083760.1, UFSP1, TCHH, RP11-561N12.8, RP11-113D19.9, RP11-684B20.1, RP11-485B17.10, RP11-218E15.1, RP11-421N10.1, ZNF736P8Y, OR4A44P, H2BC4, CTB-14A14.2, RP4-800G7.3, MTCO1P43,
RP11-285A15.1, FAM90A23, RP11-332E19.1, RP11-58H15.3, MTATP6P14, TOMM22P5, BRK1P2, OR10Q2P, USP9YP35, DPRXP7, RPS28P1, KRTAP19-11P, RPL37P21, CASP1P1, RPL30P9, IGLON5, RP11-346K17.3, CRYGGP, RP11-528A4.3, RP13-577H12.3, TCEA1P1, POLR3KP1, RP11-707M1.7, CCNG2P1, CIAO2AP1,
OR8H3, RP11-321E2.7, OR5AC2, TEKT4P2, ANKRD63, MTND2P7, RTEL1, RP11-136I13.2, OR5AN1, KRTAP19-8, AC132479.4, TGIF2LY, KLF2P3, RP1-180M12.1, RP11-144M17.1, FGF2, MMD2, FAM90A16, DEFB121, H1-8, KRTAP10-10, SFPQP1, RP1-92C4.1, CTC-523E23.10, HNRNPA3P13,
CTD-2183H9.7, CTC-451A6.5, PRR32, OR8S21P, GPHN, HJURP, CCNJP1, OR8F1P, RP3-425C14.7, PGAM1P1, CDY3P, BRME1, CDCA3, AC006538.4, RP11-15D14.1, OR4C4P, OR5D18, RP5-1108M17.5, OR2H4P, RANP7, PDK1, TRIM53CP, OR1F12P, DPPA5P2, IFNA21,
MTND4P3, CDRT15P10, NUP43, PCMTD1P1, RP1-169K13.3, RP11-119H12.1, RP5-862P8.3, ENO1P3, GOT1L1, RP1-95L4.2, RFPL4AP7, OR7C1, RP3-508D13.1, DHX37, UBE2WP1, ARL10, AC009237.5, MTND2P13, RP11-294C11.10, MECR, RP11-475E11.9, NIPA2P5, RP11-114H24.2, AFG2A, CTC-436K13.4,
VIM, RP11-46D6.4, PRAMEF11, FLRT2, PSG7, AC011515.2, RP11-215C7.3, OR7E33P, RP11-323C15.1, RP11-504E21.1, RP11-281O15.2, REC8, RARRES2P11, TGFB2, RP11-747I9.1, PTCD3, RP11-33B1.1, H4C8, RP11-698E18.1, GRIK5, AC004987.10, OR8B12, SLC45A1, L3MBTL1, OR5J2,
RP11-262H14.5, RP1-34B20.21, OR7E145P, RP11-986E7.2, OR10A5, EMG1, C19orf81, PHF20, MED15P5, DNAAF19, RP11-1021N1.1, FIGNL2, AC006026.1, RBMY2TP, UTS2, RPL30P3, BOLA2P1, CTC-320C6.1, RP11-578F21.2, RPS7P6, AURKB, ADGRF3, HMGB1P30, RP11-849H4.2, DAP3
